Gene list: RBBP5 K562 hg19
Species: Homo sapiens
Database: Enrichr library ENCODE TF ChIP-seq 2015
Set type: target genes near binding peaks of a transcription factor in ChIP experiments
Resource: http://genome.ucsc.edu/ENCODE/downloads.html

Genes (1999):
CEP112 F2RL3 WBP1 UBTD2 CELA2A COPE ASCC2 DIMT1 ZDHHC5 MRPL49 C5orf22 KLF14 PLK3 AGBL5 PPP2R5B HIRIP3 TPH2 GNS SELENOM ZKSCAN4 GDPD3 KLHDC2 ARID5A ABHD4 LOC283683
TOGARAM1 B3GNT6 ZNF483 CIMIP5 RAB3D CLEC2B RPP40 RTL8C PMS2 ARHGAP27 PLD1 LOC646214 PRMT7 ASCC3 ITSN1 RECQL CWC22 SLC28A1 AQP1 CTSF RRP7A FGF14-IT1 AQP10 PHTF2 LOC100131067
POLR2J4 ZNF577 CD9 AVL9 EIF3K SEC16A ACAD8 FAU ANKRD6 SLC35B1 BRPF3 DIPK1A SLCO6A1 RUVBL1 NOP14 CBLIF DNALI1 SLC25A14 ERAL1 C1GALT1 PLBD1 KCNQ1OT1 LRRC49 CFAP69 SPCS1
KMO TNFSF12-TNFSF13 SIRT2 GATC ZNF284 SCRN3 KANK3 SMURF1 PRDM1 LOC728537 ADGRV1 ZNF460 RBFOX2 TIMM8B WDR89 GGH SNW1 LOC100128191 PPP6R2 ACACA LOC257358 NUP62CL CEP162 IGF2BP3 GLRA3
ZNF286B MARCHF5 IRAK4 SLC75A1 AGBL2 DDOST MIR3160-2 LOC646762 FAM227B POLE4 CTDSPL2 PRORP PPFIA3 SLC25A6 SPEF2 PPCDC UBASH3A KLC1 EXO1 CFAP58 ARFGAP2 METTL21A AHSA1 DCTN6 FKTN
SMIM10L2A CYP4V2 COIL USP53 SLC45A2 IL2RG ATG7 PSMC3IP ETFDH LOC144486 FLT3LG CBL CDKL3 TMEM135 LMNTD2 TMEM8B RAB15 CLGN PLVAP FSIP2 RPL4 LOC100294362 PREPL CDC25C LSS
ZNF815P ZNF134 ZC3H13 ZCCHC4 TRIM32 STARD4 TSR3 DGKD BRF2 PPIB OXNAD1 KTN1 MALT1 LOC100129480 MIR3661 COPS2 LOC100506207 SNRPA SLC10A7 TTLL6 RCE1 GALNS LOC401109 RNF214 TESK1
EIF3D C5AR1 ANKRD26 CENPH HYCC2 GARIN5A GRPEL1 TPI1P2 CLPSL2 TULP2 TUBB4A CCT5 CYP46A1 ITGAX RPL14 GJB4 CCDC169 SLC38A6 LOC100507501 PKN2 LOC100499484 ZNF781 FBXL14 RHOB STK11
CTRL ING3 METTL13 GPAM ROGDI POLR1A COQ5 GLA FBXO38 CHKB TEFM PDE11A HBS1L FLOT2 MDM4 MIR4698 TBC1D8 SEC62 SANBR LINC01816 KCTD19 H6PD ZNF592 PELI2 THAP9
LOC400927 FBXW11 ZCCHC14 SLC9B1 BATF LIN9 ZNF271P HLX TYMSOS CSTF2 SCAF8 BEND6 MERTK CDK5RAP3 TMEM250 MAX COA7 ORMDL1 LOC148189 MX1 LOC387723 CNOT3 SESTD1 IVNS1ABP MIR3652
NDUFA9 WDR70 RMRP ASAP3 SSMEM1 MTRF1L POP5 PDK3 UQCRC2 CHM RAMAC WDR73 KCNE3 COPB2 IBA57 BCAS3 HAUS2 DHX38 CENATAC TEX13B TMEM212 MAP2K6 NME9 MYOF TXLNG
SRRM3 DENND6B COQ8B FLVCR1 FGF5 SPSB1 FKBP5 FAM151B ZNF846 CXXC1P1 NMUR1 ULK1 RNASEH2A GNG13 FOXRED2 SLC35E2B FBXW7 OTUB2 ABHD1 ACVR2A TNFSF13 TMEM116 ZFYVE26 YIPF1 INTS3
MUCL1 HOXD1 ASTE1 ZNF397 POLR2J SAP30L LOC145216 LOC100127983 ADA CLIP1 ARHGAP42 MTRFR PAF1 FXR2 RAP2C KLHL32 VWA1 MYADM SPATA2 PAX6-AS1 RPS6KB1 CEP152 ING4 HOXB2 MPLKIP
PKN3 REEP5 CCT6A2P MRPS12 XPC OXSR1 MIR3175 GMDS RECQL4 HEATR1 CSTF2T HES6 SLC25A44 PAQR3 MIR3649 PON2 AKAP10 LOC100133612 WARS2 KANK2 OSTF1 EFHD1 PSMG3-AS1 MOB3C CYP2U1
NDUFAB1 CALML4 CPEB4 ZFP30 TNRC6B SSBP2 CHTOP OR9G9 KIF5A ZNF502 PLAC8L1 NPHP3-AS1 ZNG1E KAT5 LOC100505702 KCTD13 HSPA14 MANEAL LOC100507589 IGFLR1 VSIG10L VCF1 TIGD7 MPP3 APEX2
PLK4 STXBP5 ZNF45 STN1 CREB3 MELTF MIR3180-5 GPR22 RPP25L KDM4D CDC50A KHSRP ZNF32 NDUFC2-KCTD14 NR4A3 OPHN1 FBXO44 TMEM230 LOC170425 FFAR2 OTUD5 MRNIP LOC388553 LOC100130700 TRIP4
TDP1 PTPDC1 PGBD1 APLF ZFPL1 MRPL55 TMT1B SEMA4B SSNA1 CLRN1-AS1 PTPN22 LOC643770 LOC338758 DCP1B DNAL4 SYT3 UTP23 LOC100190939 SP1 STARD9 C1R LOC387895 SYNE2 MOSPD2 PHETA1
SLC5A6 MAGEC1 MED28 PROSER3 CYB561D2 HDAC4 MRPL58 SPRYD7 MAGEB4 SPRYD3 LY6S-AS1 LMOD1 NFKBIL1 HS1BP3 TDG DUSP10 GPD1 MATCAP1 TMEM248 HASPIN ERCC6 SNF8 TMEM14A KAT7 EEF1AKMT2
SAMD9 POLD2 POLL MLLT10P1 MAT2A PRMT9 COMMD6 LOC574538 CXCL8 CFH ZNF133 BCL11A RBM42 TOPBP1 ANAPC2 LOC730091 GPR20 ZNG1C RPLP1 UBR1 GSTT1 CCDC82 GOLGA3 MS4A3 ATP6V0A4
NFKBIZ BEST1 LRRC46 ALAD ZNF778 CHERP MRPL10 FAM149B1 ANKIB1 SMCO1 PSMA3 ZSWIM3 PLGRKT RIN3 NOP9 GTF2H2C_2 CALHM2 ARHGAP12 PIK3AP1 TRIAP1 ZMAT3 ZMYM5 PGAP3 ZNF655 FLJ44511
EXOSC1 ABTB1 RPA1 PLSCR3 HSF1 SRGN PP2D1 HNRNPU KHDRBS3 COA1 TIFAB CMC1 ZBED11 RPS6 PCIF1 PIK3IP1 DPP9 SPMIP8 DHODH ZSCAN16 PRR13 CTTN PEMT LOC100335030 PLOD1
SEPTIN7 GZMM GSTM4 LOC646626 ZMAT1 NDRG2 SDHD SPIN2B EBI3 ERMN ZNF702P IFIT3 PIN4 ZMPSTE24 ZNF362 ABCG2 UTP4 NDUFC2 AP3S1 ABCD3 UIMC1 CFAP221 PTGER1 CD84 SNORD1B
WDFY3 EDC3 MASTL BICRAL CEP72 OR52B6 LINC01588 LOC728323 LOC441601 TROAP CXCL3 TP53 AIFM1 ZNF286A TMEM132A COXFA4 ALG3 S100A13 RBBP5 NDUFAF1 PRXL2B MIR1208 ASCC1 LRPPRC RAB31
F2RL2 REV3L LOC284023 BABAM2 ANKH ICAM1 KLHL5 SYNPO2L TST TMEM91 PHB1 KLF7 DNAAF11 TRADD BPHL EVI5 RUNDC1 PDSS2 TTLL7 AURKB SDHC ANKHD1-EIF4EBP3 AP2A2 CDK11A TARS2
GOLT1B TXNDC2 SPIN1 MIR595 LYAR OR2L13 TIMM17A ZFAND2B SYNE3 METTL26 THAP12 TAF6L CHEK2 MIR145 CEP83 TGM2 LINC00221 HLF IDH2 RDM1 DACT1 POLR2F NDUFA13 HEBP2 PACS2
CYB561D1 LRRC8E CD164L2 CCDC169-SOHLH2 TM7SF3 GON7 GALNT10 RHBDD1 ATP5ME ATP6AP2 TFB1M MIR563 MIR4466 KRCC1 SNX30 NUP107 NOD1 SP100 HERC1 PECR FAM156A LOC100130581 KDELR3 PMS2P4 SRP68
TTC16 IL13RA1 RTTN MIR1976 NUTF2 PON3 RFXAP LRIF1 LYRM7 MOSMO ASAH2B GJC3 ADTRP KLC4 TRIOBP MYORG CDC37 AAAS SDHAP3 SLC7A6OS GAN RIGI ASB16 MXD1 SHBG
GEN1 DPYD ISCA1 AXIN1 DZIP3 PIGX ABLIM2 DEFB133 APBB1 GTF3C1 VPS4B PEX11G LOC100288846 SMCHD1 TMEM9 SMARCD1 TM9SF1 DPPA2 PRPSAP2 MIR22 QRSL1 DNAJC24 PAPOLA ABCA8 AP5M1
SKIC3 GHRL TCN2 CPLANE2 ZNF565 CABLES2 NUP155 R3HDM4 IFT81 ACY3 NPHP3-ACAD11 OSTM1 LOC340544 FBXW9 NT5DC3 FKBP1B BCCIP SPATA31E1 ZBTB39 DHRS1 SNAI1 KCNH5 SLC25A11 LOC100506233 DCTD
ZNF585A SYNGR2 VBP1 LOC100286938 VDR AQP9 INO80B NAT8B POLR3C SNX14 BUD13 PPP1R3D OR2V2 KAT2A LNP1 KCNH6 GNPTG GTF2F1 IL23R IL9R ENAH MAMDC4 THAP8 SUGT1 CD99L2
SLC15A4 SMIM13 WDR33 UBE2T CNDP2 UQCRQ LRRC36 BAX IL5RA TMEM14B PEX13 NOCT HACD3 TXNDC16 MON1B C8orf33 LTN1 KLC3 REV1 DLX1 GSEC DPM1 FUBP3 SLC22A15 MRPS26
MIR345 CREBRF ERICH6 TRIM8 LINC02872 RTL6 ELMO2 PRR29 TVP23B DMC1 SEC61G SEMA6B KIF3C CXCR4 ATP10D CDK5RAP2 CASP10 GPATCH11 PRKRIP1 PAK4 ZNF263 MUC20 ADGRA2 GP6 NSMCE1
TLR5 ZNF501 ZNFX1 INTS14 CCZ1B C1QTNF3 UBE2W DEPDC1B CITED2 H4C1 ZNF628 TGM7 SNX24 SPAG8 DHDDS RNU11 SH2D3C RAB22A SEMA3C HELB U2AF1L4 TBC1D23 ANXA5 ACE RMND5B
RIOK1 LOC731275 EVC ANKRD63 KPTN SPINK4 TUBAL3 DNAAF10 WASF3 AREL1 ZNF484 IRGQ RCOR3 MIB1 EXOC3-AS1 KLHL18 TMEM232 WBP11 MIR4754 TMEM74 SPTY2D1 LPIN3 RDH10 TRIM56 PMVK
NSMAF FAM199X PPP2CA PPDPF GLIPR1L1 CD3D RABL2A EIF2B5 FGF22 ACKR2 GTF2H2C MIR4720 MIR4732 RPIA RELA SYT11 TTC38 MRPL45P2 AVPI1 GUSBP4 HCLS1 SYTL5 ARMC2 TTK DRAM2
EGR4 CABLES1 ANKRD31 MRPS23 NDUFB2 CC2D1A TUSC2 PIGK GBA1LP SIPA1L3 MTRF1 CDK11B SEC24C ITGB3 VTI1A CCDC180 ERRFI1 COPS7A RNASET2 ZFAS1 ADAMTS4 POLR3F TAF2 VPS33A ABCG4
POLR2A SSH2 SLC29A2 TGFBRAP1 SUGP2 TMTC3 BMX HIBADH MIR1322 SLC35G2 ZNF77 SP140L MTHFSD ATP6V1G2 STEAP1 GSTM2 IL6ST GTF2E1 CASC3 PHACTR2 CTSS THRAP3 SNX15 LOC285441 MIR148B
KRTAP10-5 CHDH ARMC6 TMEM169 PIF1 QPCTL TMEM117 OSTC CYP51A1 CFI MIR181A1 BIRC2 CRABP2 TESMIN GLP1R ANKRD35 ADCY10 HMGCR PTCD3 ZNF770 CHD7 CCDC43 DENND2C DNAL1 RELL1
TBCB MAIP1 FAM161A AKAP7 GAPDH SEPTIN12 ANKLE1 CDCA5 LRRK1 SCO1 GBF1 H2AC15 C12orf60 ACACB HARBI1 WDR3 ENTPD3-AS1 KIF18B TMEM140 HJV GLT8D2 LOC100287944 GLOD4 SNRNP200 LRRC25
SAP30BP RPL7L1 TRMT10C RABL2B MIR146B HYPK IL34 TIPIN PDE7A NPFFR2 TRMT5 DUS4L TLR6 AKT1S1 MIR802 TNNI3 GTF2H5 CNOT9 NTHL1 ZSCAN20 RPL22L1 SCNM1 CUL9 RHAG IFIH1
PSMG3 GRK3 AP1M1 ZNF264 STAM COL8A2 PMF1 TAS2R39 GSK3B RPUSD1 CCNE1 HADHA ZNF594 EIF5 MEAF6 SH3BP1 PRPF4 GRIN3B MIR148A NNT HMCES LOC100129845 STPG2 DISP1 IRF3
PYCR1 RPL39 MAGEB2 IP6K1 C3AR1 HTATSF1 LOC728739 FRA10AC1 OR11H6 PRKACB KPNB1 CNTF URM1 SYNGAP1 LOC283335 SLAIN2 MFAP1 PGBD4 SFT2D1 MEX3B MYO9A LINC01555 KIAA0319 CPLX4 AP1S2
SLC2A12 MAD2L1 MIR103B2 SERPINC1 LRGUK ZCCHC9 GFRAL STAT6 LIMA1 SRR KCTD5 HID1 RPE TEX9 EPOP TRAPPC2L SNORD16 SLC7A5P2 ZNF740 ZNF544 OR51G2 SLC35E4 CFAP20DC RDH13 RBM33
GLUD2 PITPNA PKD1L2 CDH10 RHNO1 FAM76A TRIM6-TRIM34 RANBP10 ANGPT1 PWWP2B SERAC1 SIDT2 CDC6 GNL3 MAP2K7 SACK1G REEP4 EPB42 SRM MYL9 TMEM145 CSRNP3 PLAG1 ELAC2 ALG12
PARD3B NOP56 SMPD3 TMEM150A RAC2 C20orf96 NODAL SPTSSA CHKB-CPT1B EMC9 CSAG1 ADAM22 ZBTB3 RGS9 VPS54 TP53INP1 GFOD2 NPHP3 RXFP1 ARAP3 LOC152217 DNAJA3 BAIAP2L1 INTS4 TIPARP-AS1
RAB7A MPHOSPH6 NPHP4 AP1AR ZSCAN23 NTPCR RASA2 LOXL2 TAF1D CYB5D2 AHCTF1 NGFR CASP8AP2 ASF1B NOL3 SRP9 ZBTB49 IL13 METTL23 ATXN7L1 CPSF3 NDUFV3 PRKCG GAD1 CWC25
ELF1 TPRXL VRK3 LOC100507266 OR13C8 VAMP1 CLP1 MIR181A2 SRRM1 NAA38 TTF2 ARL2-SNX15 CD99P1 CENPN LOC391322 NDUFAF5 FOXD3 PXYLP1 ARSA BCRP3 MIR423 RPS6KC1 HBBP1 ATP6V1E1 INO80B-WBP1
LOC100506835 HSD17B7P2 VTA1 CKAP4 SLC25A19 HSPBP1 ZDHHC8BP PITPNB CCDC63 H2AC20 NMRAL2P ERCC6L ANKHD1 ZNF527 LOC731223 MRPL39 TATDN1 ZBTB38 RNGTT TIMM10B ANKRD20A5P ARRB2 RAD51AP1 CHPT1 TXNRD1
MAPT LOC285501 SLC12A9 ZNF266 CCDC152 NCBP2 ZNF844 PRR16 RLN3 PTH2R ISY1-RAB43 PDZD7 PFKM GPR19 PQBP1 COPB1 SNX17 NPHP1 CFP PPP2R5C SEMA6C VTRNA2-1 MANSC1 SYTL3 CCZ1
VGF RASGRP4 TMEM67 DYNLL2 MIR4792 UBE2J2 TMX2 P2RX7 SSRP1 TFCP2 LOC150776 KCTD11 HARS1 KIF14 PLA2G1B SPAG5-AS1 CSRP2 BMP1 CDK5RAP1 ZNF808 TYK2 TUFM TCEANC NMNAT1 IQCK
ADAM19 KCTD2 SPDYC CRTC1 PPP4R2 SAT2 SREK1IP1 SLC25A43 IFT20 MPZL3 ST8SIA4 PYGO2 SLC25A18 LOC284440 G6PC2 CKAP2 EXOC3 CREBBP MRM3 LYSMD4 SKP1 SNAR-G2 TOM1L1 BEND7 APC
FCSK LOC439994 SCAMP2 TSNAX-DISC1 FGF2 SKA1 EIF6 USF3 CD37 CHD8 LOC344595 METTL14 IST1 DYNC2H1 ATP7A MRPS21 ZNF843 YAE1 SCAMP5 UTP14A LOC220729 SAMTOR MAP1LC3B2 C14orf119 LOC147646
C11orf52 SLC18B1 TTF1 LTV1 VTI1B CHAC2 ANKRD40 DNPH1 ECHS1 SMIM10L2B GHDC CDC26 PFDN1 PRSS16 WIZ SOBP RARS2 KHDC4 TPRG1L POMT2 MIR3975 LOC389705 LOC100506462 MXD3 MIR4665
FKBP8 EXOC5 DENND1B PPP1R2 ARL11 ZNF597 CTXN1 NEO1 CROT SPTA1 TAPBPL NCKIPSD CEP44 SDS KCTD21 MTFR1 FCF1 WDSUB1 LOC100507462 UBE2A ZNF510 MARCHF7 EIF2S3 TMEM18 OAS3
RAB27A CEP126 MYLK-AS1 B4GALNT4 WAPL BPNT1 C5orf63 COX20 HEYL FMNL2 TM9SF2 PER2 ARL2 SNAPC5 WDCP THOC5 LOC649395 SFXN3 MTMR11 CIB1 MAGEA12 GLUD1 SENP1 CCDC9B EMC2
GYG2 ZNF559-ZNF177 MIR326 APOBEC3C NARS2 ABCD2 SPAG9 MAVS FA2H CRYL1 TEX38 NXPH3 LHX6 ZBTB6 AMZ2 DTX3L FUT7 CD274 EVI2B M6PR RBM34 PEAK3 MAU2 GPT2 ROCK1P1
CRIP3 ATG13 PYGB LOC284648 LOC100505681 CYB5D1 ZNF620 UXS1 SNORD18A DDX5 IGSF9 DBI ZNF35 SLC25A12 MIR103A2 TBC1D22A ELOF1 CD2BP2 ATF7IP KRTAP10-3 NRTN TMEM39A ABLIM3 CAMTA1 KLK13
IFT22 LAMA5 FZD4 RNF40 FAM86DP SPAST ATG2B SNAPC1 SYN1 BSN-DT CTSV DOCK3 MIR766 NCAPD3 MIR2861 BICDL1 TSNARE1 TMEM52 ERVFRD-1 PRR5-ARHGAP8 ZNF562 ADISSP MRPL28 FZD1 WDR37
UBR4 ENTPD4 PPP1R3C CCDC22 GEMIN2 EEIG1 TSG101 CEP70 S100A9 IKZF5 LPA ZNF582 PPIL3 CCDC110 METTL25 SNORD55 DENND3 SKIC8 RANBP3 PPM1M LOC100507250 UCP1 TNFAIP1 HEXA-AS1 PDCL3
GFM2 USE1 HECTD3 PXT1 POU4F1 LRRC75B SEC61A1 ZNF426 C3orf38 FAM91A1 RRN3 RALGAPB CHRNA5 FAM167A B3GNT4 KIAA0232 LOC286467 ZNF579 TRIM45 LOC100289495 BTAF1 GBGT1 ZNF18 JAK2 MYO16
ZNF57 TIMM10 AURKC YPEL2 COMMD4 SCPEP1 FTH1 CPSF4 LIAT1 ERCC6L2-AS1 ODC1 FLJ40852 ATP6V0C DDX19A SOAT1 NUDT8 DYRK3 MIR550A3 EML5 GPS2 SUZ12P1 TFIP11 HELLS MCM8 CCDC124
LOC100268168 MGAT2 ARHGAP10 CDHR4 BCO2 DDX42 PRH1-PRR4 SUOX LOC100009676 LAMB2 DOCK4 ATP1B2 CCDC13 NSDHL BTBD10 TMEM25 XRN1 MYO5A RPAP3 MIR3960 SFXN4 SUMF2 SRCAP POP4 LOC202181
TSSK4 IGDCC4 TIGD4 RCBTB1 H4C9 ZNF804B CNP PES1 MIR425 UCHL5 PFAS PABIR2 SPNS1 MDS2 WBP2 PTPRH SETD7 LOC283856 NUDT9 STON1-GTF2A1L TMEM126A MYO6 SARNP WASL LRRC57
DHX57 LOC730441 GABBR2 HIGD2A TADA2A RGS2 ATP2B4 LOC100506874 PPP1R3G LOC100292680 ZFAT MRPL9 LIPT1 CDK19 CCDC40 TUBG1 DDX50 ZNF451 ATF4 PSRC1 TRAPPC2 CCT7 SPEF1 ISY1 TMEM208
TCAIM UEVLD TRMT10B ATG12 SOS2 CPEB3 CASTOR1 COMMD9 RNF139 NOP53 HSPA8 SLC25A46 BBC3 VEZT RRAGC LTBP2 GRAMD1A MIRLET7A1 ATG10 RRP8 CXADR SGSM1 MIR4468 SYP RAC3
TPST1 GART ATP13A1 SLC25A53 INTS4P1 XAB2 LOC441242 FAM86EP SERHL2 UTP25 KRAS SAMSN1 DLG4 ST8SIA6 PATL1 LCMT1 DBF4 SNORA80B CHAMP1 CCDC74A SGCB TAS2R40 FAHD2B LOC728819 MFSD12
PGBD2 RPL39L OR9G1 DAND5 EIF3IP1 C6orf52 APAF1 SLC44A1 ZNF416 ADPRM LYSMD1 PMF1-BGLAP DNAJC13 ACVR1C SETDB1 LEPR MAPK9 CALCRL CSNK2A2 MAP7D1 C17orf58 PJA2 LOC100507389 NRN1L EPG5
STAT2 DRC5 TSNAX GEMIN8 PPP3CB KIAA1191 TCP1 RFK NUDT17 NPRL3 PARP14 APEH F2RL1 JAML IFI6 BZW2 YTHDF1 AAMP SPTAN1 UBL5 UBR7 FOXM1 NUP88 CES3 NEK11
TRMT6 ALKBH6 FAM120B ZNF324 SCGB1A1 UBN2 GGCX BBS10 EGF ATXN3 OXLD1 PRDM10-DT ZNF528 C3orf80 EDEM2 ZRSR2 ZNF75A DAP SIGLEC6 SCRIB NDC80 DHRS4 PIAS4 LDLRAD2 C11orf91
NCAM2 TSEN34 UBE2D4 PALM3 IDUA RAD54L TADA3 CAMKMT ZNF514 SMARCA1 GPRC5B CARD10 MIRLET7BHG KSR1 PLLP ZNF225 TIMM22 TRAIP DPH2 VPS50 PC NSUN2 RANBP6 CEBPA PTPN6
CTNS MAP2K2 CETN1 PIAS3 CYB5A NUP93 IFIT5 SMNDC1 SMG7-AS1 RPL30 COPS6 LGI3 LOC645434 MLNR ZNF81 RABGGTA PSME3 TMEM143 LRRTM2 FAM78B LOC100506844 LOC595101 ILF2 TPGS1 GPRASP3
TIGAR PEX11B POLR3K ZNF324B CHCHD5 SRA1 PILRB ECD MORN2 SLC26A4 RBBP7 FYRD1 INPP5D LOC100302640 LOC729013 STX18 COL23A1 AAGAB ATG3 C10orf88 RASAL1 MYNN RAB3B MIR3184 HDAC11
DDX51 GPATCH4 LEAP2 CHN1 CWC15 ASAP1 SNHG1 NEAT1 RTBDN ERCC4 MED14 RWDD4 SLC20A2 COX7A2L SNORA24 MIR3160-1 QTRT2 TAF7 PCBD2 NHLRC2 JMJD6 RBM43 GLI4 ADGRF4 TBC1D25
CD164 ARMC7 HSD52 ALG14 PRPF8 SLC35B3 ITM2B TNFRSF11A IDH3G TBC1D13 ZNF785 PHAF1 NDUFS1 TBC1D4 MCM2 VTN LOC729234 DDX60L ARMC9 OFD1 RARA CMSS1 WASHC2A H2BC8 GXYLT2
GOSR1 BBS2 UNC93B1 MIR1181 KIF9 LRRC28 RFC1 ACSL1 ZNF420 ARFIP2 CNOT12 SRRT TLK2 GARIN2 DEF8 ANKRD18DP TNFSF12 C4orf36 ZNF70 DOC2A ANAPC1 MNS1 RNF121 GET3 MIR4270
XRCC4 LOC100505738 PIM2 PRKAG1 NDUFB5 EXOSC9 TMX2-CTNND1 ATN1 NDUFB4 WDR83OS C22orf23 PCYT1A HDGFL2 OSMR PACRGL NAALAD2 YRDC FOLR1 TBC1D24 MIR4645 SRXN1 ZNF546 SRP72 TCF3 BLCAP
FAM168B SELENOS PKLR HINFP STAU2 SPSB2 TRPC3 MIR4518 HDAC1 WNK1 TLE6 SDF2 MIR4672 NR1H2 MFNG INSM2 PLCG1 FAM13A TXNL4A GPS1 MTIF2 CTNNBIP1 GUSBP1 QTGAL AASDHPPT
ANKS1B DCTN3 SOSTDC1 ZSCAN30 METTL4 ENDOV HADHB CHTF8 OXR1 THYN1 ATP5MK ABITRAM AARSD1 ZNF783 MIR144 MTOR H3C10 WIPI1 PDZD9 TRPA1 WDPCP CREB3L3 BIRC3 MAN2B2 TTC3
YJU2 ASPHD2 TNPO3 HNRNPA1L2 ANO9 SLC16A13 CDYL MRPS2 KCTD12 POLA1 CDK8 NPM3 C5orf46 WDR20 MIR205HG TMED10 BACC1 CDC37L1 MIR1307 NIF3L1 GTF2I KIAA1586 GSTZ1 ADIPOQ GLRX5
RGS5 HEPACAM2 TRIO CLYBL ANKRD55 TTC23L DGKQ ATOX1 SLC25A34 TOX4 HIC1 OR2A14 ATP6V1D INAFM1 ALKBH3 CABP1 RRP36 ADAM17 ADAMTSL5 HSP90B1 ZNF564 IPPK LRRC32 USP31
